Organism: Danio rerio
Source: Gene Ontology annotations
Aspect: biological process
Evidence codes: IEA electronic annotation

Genes annotated directly: involved in, IEA (8):
bdkrb2, htr7a, htr7b, htr7c, htr7d, rock2a, rock2b, si:dkey-63b1.1

Further genes annotated to more specific terms (11):
- gdnfa (glial cell derived neurotrophic factor a)
- flna (filamin A, alpha (actin binding protein 280))
- sulf2a (sulfatase 2a)
- sulf2b (sulfatase 2b)
- tfap2b (transcription factor AP-2 beta)
- kita (KIT proto-oncogene, receptor tyrosine kinase a)
- edn2 (endothelin 2)
- cald1a (caldesmon 1a)
- shroom4 (shroom family member 4)
- si:ch211-202p1.5 (si:ch211-202p1.5)
- ptger3 (prostaglandin E receptor 3 (subtype EP3))

GO term: smooth muscle contraction
A process in which force is generated within smooth muscle tissue, resulting in a change in muscle geometry. Force generation involves a chemo-mechanical energy conversion step that is carried out by the actin/myosin complex activity, which generates force through ATP hydrolysis. Smooth muscle differs from striated muscle in the much higher actin/myosin ratio, the absence of conspicuous sarcomeres and the ability to contract to a much smaller fraction of its resting length.
Identifier: GO:0006939
Synonyms: visceral muscle contraction
Parent terms: is a muscle contraction
Child terms with annotated genes: phasic smooth muscle contraction (8); vascular associated smooth muscle contraction (2); gastro-intestinal system smooth muscle contraction (4)
